Muscle cell
Homo sapiens, miEAA, Published cell specific mature

microRNAs (36):
hsa-miR-1-3p hsa-miR-1185-5p hsa-miR-125b-5p hsa-miR-133a-3p hsa-miR-136-3p hsa-miR-137-3p hsa-miR-143-3p hsa-miR-154-5p hsa-miR-199a-3p hsa-miR-218-5p hsa-miR-2682-5p hsa-miR-299-3p hsa-miR-31-5p hsa-miR-3126-5p hsa-miR-323a-3p hsa-miR-323b-3p hsa-miR-329-3p hsa-miR-337-3p hsa-miR-370-3p hsa-miR-376b-3p hsa-miR-376c-3p hsa-miR-377-5p hsa-miR-380-3p hsa-miR-381-3p hsa-miR-411-5p
hsa-miR-432-5p hsa-miR-452-5p hsa-miR-485-3p hsa-miR-487a-3p hsa-miR-487b-3p hsa-miR-495-3p hsa-miR-496 hsa-miR-539-3p hsa-miR-656-3p hsa-miR-665 hsa-miR-889-3p
